Gene set: TG(22:1(13Z)/18:0/22:5(7Z,10Z,13Z,16Z,19Z))
Species: Homo sapiens
Database: Harmonizome dataset HMDB Metabolites of Enzymes
Link: http://www.hmdb.ca/metabolites/HMDB51473
Set type: metabolite
Association: protein-metabolite associations by manual literature curation
Measurement: association by literature curation

Genes (34):
APOA1, APOA4, APOA5, APOB, APOC3, APOE, CD36, CEL, CES1, CETP, CPT1A, CPT1B, CPT2, DGAT1, DGAT2, LIPA, LIPC, LIPE, LIPF, LIPG, LPL, MGLL, MOGAT1, MOGAT2, MOGAT3,
MTTP, P4HB, PLB1, PNLIP, PNLIPRP1, PNLIPRP2, PNPLA3, PNPLA4, SLC27A1
